Cardiofaciocutaneous syndrome
Homo sapiens, Orphanet rare diseases and associated genes

A rare, multiple congenital anomalies syndrome characterized by craniofacial dysmorphology, congenital heart disease, dermatological abnormalities (most commonly hyperkeratotic skin and sparse, curly hair), neurological manifestations (hypotonia, seizures), failure to thrive and intellectual disability.

Identifier: ORPHA:1340
Parent terms: is a Syndrome associated with hypertrophic cardiomyopathy; is a Noonan syndrome and Noonan-related syndrome; is a Ectodermal dysplasia syndrome; is a Multiple congenital anomalies/dysmorphic syndrome-intellectual disability; is a Disorder with multisystemic involvement and primary lymphedema; is a Genetic multiple congenital anomalies/dysmorphic syndrome-intellectual disability

Associated genes (4):
- MAP2K1 (mitogen-activated protein kinase kinase 1): disease-causing germline mutation(s) (gain of function), PMID:20301365 PMID:16825433
- KRAS (KRas proto-oncogene, GTPase): disease-causing germline mutation(s) (gain of function), PMID:20301365 PMID:16825433
- BRAF (B-Raf proto-oncogene, serine/threonine kinase): disease-causing germline mutation(s) (gain of function), PMID:20301365 PMID:16825433
- MAP2K2 (mitogen-activated protein kinase kinase 2): disease-causing germline mutation(s) (gain of function), PMID:20301365 PMID:16825433
